abnormal primitive streak morphology
Mus musculus, Mouse Genome Informatics, Mammalian Phenotype annotations of single-gene genotypes

anomaly in the midline ridge of the embryonic epiblast that later develops into mesoderm and endoderm

Identifier: MP:0002231
Parent terms: is a abnormal embryonic tissue morphology
Child terms with annotated genes: abnormal primitive streak formation (116); abnormal primitive node morphology (119); abnormal primitive streak regression (1); abnormal anterior primitive streak morphology (6); abnormal posterior primitive streak morphology (5)

Genes whose perturbation gives this phenotype (32):
- Acvr1 (activin A receptor, type 1): Acvr1<tm1Bhr>/Acvr1<tm1Bhr> PMID:17117439; Acvr1<tm1.1Vk>/Acvr1<tm1.1Vk> PMID:17117439
- Amn (amnionless): Amn<amn>/Amn<amn> PMID:9825865
- Arhgef7 (Rho guanine nucleotide exchange factor): Arhgef7<tm1d(EUCOMM)Wtsi>/Arhgef7<tm1d(EUCOMM)Wtsi> PMID:25512563
- Axin2 (axin 2): Axin2<canp>/Axin2<canp> PMID:21555575
- Crb2 (crumbs family member 2): Crb2<tm1Vlcg>/Crb2<tm1Vlcg> PMID:22072575
- Dact1 (dishevelled-binding antagonist of beta-catenin 1): Dact1<tm1.1Bnrc>/Dact1<tm1.1Bnrc> PMID:19701191
- dmpl: dmpl/dmpl PMID:15755804
- Epb41l5 (erythrocyte membrane protein band 4.1 like 5): Epb41l5<Gt(AE0088)Wtsi>/Epb41l5<Gt(AE0088)Wtsi> PMID:17507402; Epb41l5<lulu>/Epb41l5<lulu> PMID:17507402
- Fgf8 (fibroblast growth factor 8): Fgf8<tm1Jyhl>/Fgf8<tm1Jyhl> PMID:17507393; Fgf8<tm1.1Jyhl>/Fgf8<tm1.1Jyhl> PMID:17507393
- Fgfr1 (fibroblast growth factor receptor 1): Fgfr1<tm1Led>/Fgfr1<tm1Led> PMID:8001823; Fgfr1<tm1Jrt>/Fgfr1<tm1Jrt> PMID:8001822
- Hhex (hematopoietically expressed homeobox): Hhex<tm1.1Tmj>/Hhex<+> PMID:21445260
- Hira (histone cell cycle regulator): Hira<tm1Pjs>/Hira<tm1Pjs> PMID:11884616
- Ldb1 (LIM domain binding 1): Ldb1<tm1Lmgd>/Ldb1<tm1Lmgd> PMID:12490556
- Lefty2 (left-right determination factor 2): Lefty2<tm1Hmd>/Lefty2<tm1Hmd> PMID:10518210
- Map4k4 (mitogen-activated protein kinase kinase kinase kinase 4): Map4k4<tm1Eys>/Map4k4<tm1Eys> PMID:11290295
- Mesp1 (mesoderm posterior 1): Mesp1<tm3Ysa>/Mesp1<tm3Ysa> PMID:10393122; Mesp1<tm1Ysa>/Mesp1<tm3Ysa> PMID:10393122
- Mixl1 (Mix paired-like homeobox): Mixl1<tm1Robb>/Mixl1<tm1Robb> PMID:12117810; Mixl1<tm1.1Robb>/Mixl1<tm1.1Robb> PMID:12117810
- Nckap1 (NCK-associated protein 1): Nckap1<khlo>/Nckap1<khlo> PMID:16831833
- Nodal (nodal growth differentiation factor): Nodal<tm1Mku>/Nodal<tm1.1Mku> PMID:11311163
- Nr6a1 (nuclear receptor subfamily 6, group A, member 1): Nr6a1<tm2Coo>/Nr6a1<tm2Coo> PMID:12381721; Nr6a1<tm1Coo>/Nr6a1<tm1Coo> PMID:11134352
- Nsd1 (nuclear receptor-binding SET-domain protein 1): Nsd1<tm1.1Pcn>/Nsd1<tm1.1Pcn> PMID:12805229
- Nup133 (nucleoporin 133): Nup133<mermaid>/Nup133<mermaid> PMID:18539113
- Plpp3 (phospholipid phosphatase 3): Plpp3<tm1Stw>/Plpp3<tm1Stw> PMID:12925589
- Prkar1a (protein kinase, cAMP dependent regulatory, type I, alpha): Prkar1a<tm1Gsm>/Prkar1a<tm1Gsm> PMID:12004056
- Rbm14 (RNA binding motif protein 14): Rbm14<em1Wli>/Rbm14<em1Wli> PMID:31794640
- Rps6ka6 (ribosomal protein S6 kinase A6): Rps6ka6<Gt(RRS057)Byg>/Y
- Strip1 (striatin interacting protein 1): Strip1<cin>/Strip1<cin> PMID:29203676; Strip1<tm1b(KOMP)Wtsi>/Strip1<tm1b(KOMP)Wtsi> PMID:29203676
- Supt20 (SPT20 SAGA complex component): Supt20<Gt(RRK304)Byg>/Supt20<Gt(RRK304)Byg> PMID:16751104
- Ugdh (UDP-glucose dehydrogenase): Ugdh<lzme>/Ugdh<lzme> PMID:15755804
- Vangl2 (VANGL planar cell polarity 2): Vangl2<Lp>/Vangl2<Lp> PMID:14039372
- Zbtb17 (zinc finger and BTB domain containing 17): Zbtb17<tm1Elr>/Zbtb17<tm1Elr> PMID:14560010
- Zic3 (zinc finger protein of the cerebellum 3): Zic3<tm1Bca>/Zic3<tm1Bca> PMID:16397896; Zic3<tm1Bca>/Y PMID:16397896

Further genes annotated to more specific terms (170):
Rab11a, Ska2, Myl1, Wdr35, Pknox1, Tlx2, Bmpr1a, Bmpr2, Macf1, C2cd3, Zic2, Tcf7l1, Fastkd5, Mars2, Brca1, Ndufs8, Tctn1, Kif3a, Acvr1b, Pkd2, Snrnp40, Ccdc40, Bcs1l, Srf, Ext1,
pr, B9d1, Ccdc59, Ttbk2, Uqcr10, Hlcs, Ift46, Trim33, Mesp2, Dync2h1, Clpx, Efl1, Mrps22, Smad4, Bicc1, Atmin, Tfap2c, Casc3, Nup54, Mks1, Wnt5a, Chd8, Washc4, Foxh1, Nars2,
Ubiad1, Mrpl41, 2310011J03Rik, Nfe2l1, Borcs6, Bmp4, Foxj1, Usp39, Dync2li1, 2700049A03Rik, Dynll1, Sptssa, Rfx3, Timm22, Gdf3, Dll1, Ramac, Ube2m, Ift88, Mrpl44, Mrps25, Ccdc93, Lhx1, Sall4, Smad2,
Cripto, t, Htt, Pibf1, Hsp90b1, Cenpo, Pik3c3, Tbx6, Sdhaf2, Ylpm1, Rab10, Tpt1, Tsg101, Dnaaf2, Yap1, Rps27, Mbd4, Kif3b, Tomm70a, am, Pofut2, Mtx2, Rac1, Pnn, Bld,
Ift54, Ddx59, Glrx3, Invs, Eipr1, Ipo11, Otx2, Ndufa9, Foxd3, Strn3, Apc, Bptf, gpg3, Ndufa11, Hemk2, Cpap, Hnf4a, T, Trit1, Tpk1, Cc2d2a, Wls, Sufu, Trim59, Dpy30,
Mrpl3, Pkm, Tmem67, Ift172, Noto, Mrps18c, Dnah11, Ift122, Eomes, Ppp1r35, Ext2, B4gat1, Dhx9, Prickle1, Cep20, Wdr25, gpg1, Clxn, Ift57, Isca1, Hars2, Mtpap, Taf13, Pierce1, Actr8,
Ddx6, Txnrd1, Elof1, Foxf1, Ap2s1, Mesd, Dolk, Intu, Lztfl1, Tctn2, Ift38, Exosc1, Wnt3, Drap1, Sepsecs, Cimap3, Mob4, Mrpl22, Ift56, Foxa2
